microRNA set: cellular response to Thyroglobulin triiodothyronine (GO:1904017)
Species: Mus musculus
Database: miEAA, GO Annotations indirect mature

microRNAs (9):
mmu-let-7b-5p, mmu-miR-1264-3p, mmu-miR-129-5p, mmu-miR-15a-5p, mmu-miR-297a-5p, mmu-miR-340-5p, mmu-miR-742-3p, mmu-miR-7b-5p, mmu-miR-9-5p
